# TRKA (neurotrophic receptor tyrosine kinase 1)

Organism: Homo sapiens
Source: KEA3, The Kinase Library library
Content: substrates predicted from peptide-array kinase motifs

Predicted substrates (69):
- MND1 (meiotic nuclear divisions 1)
- SH2D1B (SH2 domain containing 1B)
- DDX41 (DEAD-box helicase 41)
- NMT1 (N-myristoyltransferase 1)
- GAB3 (GRB2 associated binding protein 3)
- ACLY (ATP citrate lyase)
- RBM14 (RNA binding motif protein 14)
- SKAP1 (src kinase associated phosphoprotein 1)
- P3R3URF-PIK3R3 (P3R3URF-PIK3R3 readthrough)
- IRS2 (insulin receptor substrate 2)
- DLG3 (discs large MAGUK scaffold protein 3)
- CD28 (CD28 molecule)
- SHROOM1 (shroom family member 1)
- SH2D2A (SH2 domain containing 2A)
- ARHGAP35 (Rho GTPase activating protein 35)
- ALOX5 (arachidonate 5-lipoxygenase)
- SEC14L2 (SEC14 like lipid binding 2)
- GBE1 (1,4-alpha-glucan branching enzyme 1)
- LYN (LYN proto-oncogene, Src family tyrosine kinase)
- PTK2 (protein tyrosine kinase 2)
- RCN2 (reticulocalbin 2)
- ARHGAP30 (Rho GTPase activating protein 30)
- SIGLEC10 (sialic acid binding Ig like lectin 10)
- ZFYVE16 (zinc finger FYVE-type containing 16)
- TRIOBP (TRIO and F-actin binding protein)
- STAP2 (signal transducing adaptor family member 2)
- SLC39A10 (solute carrier family 39 member 10)
- SLC12A4 (solute carrier family 12 member 4)
- CD33 (CD33 molecule)
- EPPK1 (epiplakin 1)
- HNRNPR (heterogeneous nuclear ribonucleoprotein R)
- ARHGAP5 (Rho GTPase activating protein 5)
- PJA2 (praja ring finger ubiquitin ligase 2)
- PTK2B (protein tyrosine kinase 2 beta)
- LPP (LIM domain containing preferred translocation partner in lipoma)
- GAPDH (glyceraldehyde-3-phosphate dehydrogenase)
- KIT (KIT proto-oncogene, receptor tyrosine kinase)
- PDGFRB (platelet derived growth factor receptor beta)
- CSF2RB (colony stimulating factor 2 receptor subunit beta)
- LRBA (LPS responsive beige-like anchor protein)
- UBAP2L (ubiquitin associated protein 2 like)
- TRPC6 (transient receptor potential cation channel subfamily C member 6)
- GAB2 (GRB2 associated binding protein 2)
- RIPK1 (receptor interacting serine/threonine kinase 1)
- ARHGEF40 (Rho guanine nucleotide exchange factor 40)
- PIK3R3 (phosphoinositide-3-kinase regulatory subunit 3)
- HCLS1 (hematopoietic cell-specific Lyn substrate 1)
- BCAR3 (BCAR3 adaptor protein, NSP family member)
- GAB1 (GRB2 associated binding protein 1)
- F5 (coagulation factor V)
- SLC12A5 (solute carrier family 12 member 5)
- IRS1 (insulin receptor substrate 1)
- DDR2 (discoidin domain receptor tyrosine kinase 2)
- ACTN1 (actinin alpha 1)
- ROS1 (ROS proto-oncogene 1, receptor tyrosine kinase)
- DYNC1LI2 (dynein cytoplasmic 1 light intermediate chain 2)
- CD22 (CD22 molecule)
- NEDD9 (neural precursor cell expressed, developmentally down-regulated 9)
- AXL (AXL receptor tyrosine kinase)
- PLEKHA6 (pleckstrin homology domain containing A6)
- PARD3 (par-3 family cell polarity regulator)
- SEC14L3 (SEC14 like lipid binding 3)
- VSTM4 (V-set and transmembrane domain containing 4)
- IRS4 (insulin receptor substrate 4)
- PWP2 (PWP2 small subunit processome component)
- N4BP3 (NEDD4 binding protein 3)
- THEMIS2 (thymocyte selection associated family member 2)
- NTRK1 (neurotrophic receptor tyrosine kinase 1)
- TUT7 (terminal uridylyl transferase 7)
